negative regulation of p38MAPK cascade
Saccharomyces cerevisiae S288C, Gene Ontology annotations

Any process that stops, prevents or reduces the frequency, rate or extent of p38MAPK cascade.

Identifier: GO:1903753
Synonyms: down regulation of p38 cascade; down regulation of p38 MAPK cascade; down regulation of p38MAPK cascade; down-regulation of p38 cascade; down-regulation of p38 MAPK cascade; down-regulation of p38MAPK cascade
Parent terms: is a negative regulation of MAPK cascade; is a regulation of p38MAPK cascade
Regulates: negatively regulates p38MAPK cascade
Aspect: biological process
Evidence codes: IEA electronic annotation; IGI genetic interaction

Genes annotated directly (2):
- PTC3 (type 2C protein phosphatase PTC3): involved in, IGI with PTC2 PMID:12477803; IEA
- PTC2 (type 2C protein phosphatase PTC2): involved in, IGI with PTC3 PMID:12477803; IEA
